# miR-26a

Organism: Homo sapiens
Source: miRecords validated targets

Validated targets (1):
- SERBP1 (SERPINE1 mRNA binding protein 1): PMID 17637574
